Disease: systemic primary carnitine deficiency disease
Species: Xenopus tropicalis
Database: Alliance of Genome Resources disease annotations
Description: An amino acid metabolic disorder that involves defective proteins called carnitine transporters, which bring carnitine into cells and prevent its escape from the body preventing the body cannot utilize fats for energy.
Identifier: DOID:14365
Synonyms: carnitine transporter deficiency; carnitine transporter, plasma-membrane, deficiency of; Carnitine uptake defect; Carnitine Uptake Deficiency; CDSP; CUD
Parent terms: is a cardiomyopathy; is a muscular disease; is a Hyperammonemia; is a amino acid metabolic disorder
Evidence codes: IEA electronic annotation

Associated genes (2):
- slc22a4 (solute carrier family 22 (organic cation/zwitterion transporter), member 4): implicated via orthology, IEA based on SLC22A5 (Hsa), Slc22a5 (Mmu)
- slc22a5 (solute carrier family 22 member 5): implicated via orthology, IEA based on SLC22A5 (Hsa), Slc22a5 (Mmu)
